Organism: Homo sapiens
Source: Harmonizome dataset COSMIC Cell Line Gene Mutation Profiles
Set type: cell line
Association: gene-cell line associations by mutation of gene in cell line
Measurement: gene mutation by data aggregation

Genes (1007):
EPHB1, EYA3, CARS1, OSBPL5, LY9, C8A, LGALS12, MUC17, ELP1, PTPRQ, OR2A14, SYTL5, ZNF223, DEFB112, ARGFX, KLF15, TTN, HIC2, SLC5A9, DOCK8, ALLC, SERPINB8, AFG1L, GCAT, COL4A5,
KIF4B, WBP1L, OR2T10, ATP10D, VWA5B1, DRC1, TRIM5, DEFB119, NRXN3, FMN2, PLCH1, ZNF875, SLC39A2, OR2A7, COL6A5, ZNF432, RAB3IP, MYOM3, NEURL4, ZNF479, SATB2, NXPE3, HAS2, PPP1R9A, ATP13A3,
DMTF1, MVD, YIPF7, GRIN2B, DPP6, SETBP1, ZNF26, BRD10, SAGE1, PPP1CB, CUBN, SNRNP25, CNDP2, KCNU1, ANKRD37, SLC16A1, ZNF585A, BMP4, ADCY8, FGGY, TECTA, MAN1A2, ARFGEF2, AKAP13, ZNF649,
OTOG, GUCY2F, ABCA13, ATE1, ADAMTS1, CCDC28A, ICMT, OR10A7, OR2G6, TMEFF2, TRIOBP, OVCH1, RASSF6, ZC3H4, NFYA, SNRPB2, FOXK1, EML6, CYLC1, ADAMTS19, GEM, UGT2B4, SLC6A4, ZNF804B, CDO1,
NR2E1, NEK10, TAS1R2, ST6GAL2, OR2T27, LTBP3, SACK1H, PHIP, POTEC, TCHH, CTAGE1, EVC2, FLG, ZNF221, OR52E4, ADARB2, EPHA2, PAX7, GLIPR1L2, ZNF507, NDUFA7, GJC1, ZNF784, SLC1A4, ARHGAP5,
DTX4, OR2L1P, ZNF835, DNAH2, ITGB7, GOLGB1, PCDH19, ATRN, CMTR2, MYH4, COIL, PCDHA6, PRPF6, KCTD9, NAV3, ZSCAN4, SEC16B, ARHGEF26, BAG3, ZNF451, ZNF525, RAB6B, RHO, RYR1, SCAND3,
SERPINA11, NOBOX, MAP3K7, F7, LILRA3, MON2, ANKS1B, ADAMTS9, GPR149, PCDHA5, MID2, TTLL8, CNTRL, PACSIN3, KIF21B, LRP2, DZANK1, NPY4R, ADAT2, TMEM87A, KRTAP5-10, ELOA, MYH7, POLR1C, ST6GALNAC5,
TMEM212, MYBPC1, STBD1, NPL, FCRL5, PDE4DIP, COL17A1, SERPINA3, CAPN14, FCRL1, CRB1, EFNA4, MUC6, CCDC175, CACNA1C, ZNF600, PTCH1, SCN1A, IFIH1, CYP46A1, NRCAM, CCDC169, ST13, ARMC5, NOX4,
OR5F1, VAPA, MSL2, AHNAK, DSG1, ERBIN, NF1, TBC1D10B, LMBR1, CCDC157, ERVW-1, UTRN, APLNR, SLCO1C1, KLHDC3, ADH1B, BTBD7, SLC39A4, DYSF, ETAA1, MAEL, COLQ, SDSL, PLA1A, ABCC8,
PDCD11, OR4E2, PSMB9, ERN2, OR4A13P, ITGB4, KIF6, KHDRBS2, JAM2, GABRR2, RYR2, OR2B3, PCDHB6, ODAD2, GPAM, MPPED1, RYR3, FBF1, ANO4, FREM3, SLC4A10, NR3C1, IGFBP3, HRG, SALL4,
THBS2, CTAGE4, SPATA20, PRDM9, DEPDC1, PKD1L2, NUP210, ATP2C1, AK2, SCGB1D1, SNAP91, UGT1A8, FAM177B, TRARG1, BCDIN3D, TMPRSS2, TIAM1, VWA3B, BCAR1, UCMA, OBSCN, LIPF, LCE1A, DCTN1, BEND6,
RCL1, TTL, MUC16, CDKN1B, RPN2, CELSR2, CPA4, CA4, PLA2G4E, KCNC2, KIR2DL1, SRSF12, ADRB3, DOCK1, MUC7, FSIP2, PPIG, TDRD5, CDHR5, TMEM164, DSCAM, ITIH2, IGDCC3, SESN3, VWA5A,
SFTPD, KLK12, SYCE1, MCM2, AP5Z1, ZNF80, NWD2, LAMB4, ANGPT4, KAT5, DNAH5, IPO13, PRLR, NTSR1, ADAMDEC1, DSCAML1, SPR, PLEKHG2, MFNG, TEX35, KCNB1, DPEP3, ASB9, TRIM44, ZP1,
HEPACAM2, TTC9C, TMEM168, FNDC3A, MMP14, UNC5D, PCSK5, H2BC14, OR8K1, CFH, OTX1, TMEM8B, AGTPBP1, RBPMS, RGPD3, OLFML1, RRP36, ZNF217, ANKRD29, CIITA, PCDHGB7, PRRX1, CHI3L1, FXR1, PHF23,
CLN8, UBR4, TRPC1, CENPN, ATP6V1B1, ARAP2, OR1C1, DNAJB11, CACNB2, OR2T6, GCM1, PRMT3, WASH4P, IL18RAP, VARS2, ZNF529, IQUB, NHSL1, ADGRG5, TXLNB, PTPRU, STARD6, RNF216, DSP, TBC1D8,
BBS9, FAT3, DIRC1, KCNK16, TSHZ3, DHX37, DENND4B, NPLOC4, EPB41L2, ARB2A, ANAPC1, ADORA3, EDEM2, PLCL1, KPNA4, PTPRO, KLF7, SCD5, CEACAM8, LILRB1, PIK3C2B, RELB, PTPRB, LRCH2, ARHGAP32,
MEI1, FRG1BP, NUDT7, BMS1, GGT2P, CNTNAP2, DENND2C, RP1, TAAR6, TLR10, P2RX6, ABCA3, ARVCF, LOC390956, MTOR, UNC13C, GRIN3A, ZNF250, TM9SF3, TMEM132E, PCNT, B3GNT8, AGO3, SRF, HIRIP3,
SYBU, GGA2, SOX5, DLGAP2, KRTAP5-2, SMARCA4, PRMT2, DNAH8, BTN3A2, MROH2B, CERKL, FAM181A, PPIP5K1, EFTUD2, PLSCR5, CCKBR, ZBTB12, KANK2, KALRN, PAOX, CNOT2, LGR5, VPS13D, CCT6A, SLC25A12,
TTC21A, FURIN, OR4C16, TSC2, GRIA2, SLCO1A2, RAB11FIP2, PAX3, CEP68, ANKRD30A, ABR, ADAM17, COL9A3, KCNV1, FST, NALCN, KCNJ9, SLC15A1, SELP, BMPR2, ABCA12, ATOSA, RDH10, OR4C11, PDIA6,
ATP11B, SLAMF1, NAPG, SSBP4, OPTC, ETV6, CHD6, ALKBH4, MRGPRX3, NR4A1, PRKCG, TXNDC12, COL4A4, SLC4A1AP, THBS3, CGN, ATF2, HLA-C, CACNA1H, SCN4A, PKHD1, ARHGEF11, SMARCC1, PLAT, DDX12P,
DCTN2, ZFP36L2, IFT38, SEMA4A, SUB1, NOD2, METTL4, MUC12, USP6NL, CLDN25, TCP10L2, WDR86, BTAF1, OR2AG2, MAP4K4, SQOR, HDX, SYPL1, SHANK1, GDF6, CMYA5, SORCS1, CCT8L2, WWP1, FEZF1,
ANKRD12, ZFYVE26, NTM, ABHD15, PCDHGA10, AKAP6, EML5, ANKDD1A, DPP10, IL5, SYDE1, HSPG2, MINDY2, MTFR1L, RSPH6A, LRRIQ1, GBGT1, ZNF622, ZDBF2, ZNF804A, DNAJC19, FCRL4, ATP6V0A2, C2, COL5A3,
TNS3, NOS3, OBP2A, FREM2, CYLC2, SIK3, PRSS35, BANK1, DACT1, SMARCA2, EPB42, SPAG6, PLB1, OR10Q1, MTUS1, OR4D6, DHX16, CBLIF, RIMS1, UBQLN3, LRRC7, ATF6, PASD1, OR1A1, C1QB,
GOLGA6L2, VPS35, SLC44A5, CCDC62, GLP2R, DUSP16, PHRF1, UNC80, ATP10A, ITGA1, ZNF570, GGT1, IRF2BP1, NLGN4X, LGR4, POLR2A, ATRX, KIAA1671, PLVAP, OR9G1, ENO2, ATP11A, INHBA, PDCD1, TEK,
HLA-DPB1, TRHDE, CHST8, UBR5, AMELY, TAF2, LTB4R2, PCSK6, PAPPA, CYP2C19, HNMT, TMEM201, AFG3L2, TOPBP1, ARMC3, ZIC3, ZNF44, OFD1, COPG1, CPSF1, ZYG11B, CFAP44, C1QTNF1, ADAMTS16, RANBP9,
CDH10, BCL9, PRPF8, SS18, NMI, DNAH17, TIMELESS, NYAP2, SYNE1, SLC10A2, ZFHX3, TNS4, PCDH12, TPM4, ORC5, UBN2, VGF, SASH1, KCNIP1, TLCD3B, RB1, RORA, ZG16, QARS, DNAH3,
CTH, TBR1, ZNF555, KIAA1217, CRMA, MEPCE, UBR3, PHYH, GNE, PXDNL, DSC1, SEMA3C, TOPORS, USP16, IL1R2, FETUB, KLHL32, OR2G2, CALR, PTGES3, LRP1B, SORCS3, CCDC93, ZSCAN16, PRR16,
HYDIN, PDLIM5, LSR, GRID2, NPHP3, N4BP3, CRB2, OR52K1, UBASH3B, ADAM20, RASSF8, IRGC, GHSR, LYST, CLPTM1, GRM5, LAMA5, PRKDC, PHC3, KRTAP8-1, ZBTB10, EMILIN2, CCDC144NL, DDX1, PDIK1L,
IQGAP2, COL5A2, DUOXA2, PCDHGC5, PCDHA4, CELSR1, CEP350, ACVR2B, TPTE, IL17RA, KMT2D, ZNF676, AMER3, MYO9B, KRT14, HOXD12, OR5B3, RIN3, MEGF8, PBRM1, PCDH7, WIF1, SORL1, TMEM151B, LCE2C,
ITGB1, CLEC4C, RPE, MYOF, DYM, LRRC34, COL3A1, MYRIP, GEMIN4, ANKRD13D, RGPD4, DPY19L4, GUCY2D, ANLN, FHOD3, ZIC5, PCED1B, GRIK4, FKBP1C, CNTN4, CAP2, PGLYRP2, PATE1, SPTY2D1, OR5AP2,
IGF1R, CSNK2A1, MUC5AC, UGT1A3, ZP4, MOB3C, SPHKAP, CNTNAP3, GGNBP1, MYBPH, OR4C15, DISP2, GLYATL3, NAALAD2, ARHGEF5, GALNT13, TP53, GBP1, NPIPB15, ALPI, PKD1, WASHC5, SFXN5, LAYN, UGT2B28,
UMODL1, PPP4R3A, RIOK1, ZNF583, LRPPRC, OR12D3, ADGRF2P, ELAVL4, UGT3A1, NOS2, OR4A5, PGR, NOTCH2, TTC14, GBP2, ZNF264, UBE2SP2, RAI2, ARHGEF10, ABCA4, DDX39A, SALL1, DYNC1H1, UNC13A, ITGAD,
OR2M7, XKR9, PKD1L1, MDGA1, WDR19, PTPRZ1, GALNT9, SPATS2L, SLC2A13, LINGO2, NLRP14, LIMK2, XIRP2, ELFN2, MOB3A, LRRC8C, NLRP11, SLITRK3, POLR3E, KIF1B, ABCC9, PKN1, NBPF14, CAPZA2, GABRB3,
MUC5B, CASZ1, PODN, TXNRD2, GSTA1, SOS2, OR4A15, SYCP2L, SH3TC2, HIF1A, KLK6, IFT122, MAGEB5, OR4M2, SPTLC3, LTBP2, CECR2, KLHL20, ITGA2B, FBXW7, RBFOX3, SLC5A10, OR8H1, SNX33, NEB,
OSBP2, VN2R1P, PRTG, SEC14L3, MED17, NBN, OR14K1, DLK1, PRSS12, AMOTL1, SORBS1, ANKRD26, CMAHP, PTGS1, PIP5KL1, CD53, COL5A1, OR4C3, DENND4C, CYP26B1, ATP2B2, ZKSCAN8, PTGFRN, CCDC34, IGHV1OR21-1,
WDR1, PRSS58, PDGFRA, SAMD9L, MYH6, ABCC1, MASP1, OR5M3, SYT1, THNSL2, GDAP1L1, NFE2L1, CSHL1, B3GNT5, MYO18B, TEP1, C2CD5, RUNX1T1, WDTC1, LILRA5, MED12L, HELZ2, TRIO, CNGA4, ZFHX4,
SHKBP1, ZNF197, PIK3R5, CES5A, DNAH12, TIGD2, OR5I1, RINT1, NLGN1, FLNA, CORO7, LBR, UTP20, TMPRSS9, CIMAP1C, OR6P1, TRIM64B, COLGALT1, OBSL1, LRRC66, PDE1A, ASTN1, CDYL2, SLC35G5, INSM2,
AMT, SLC17A8, BPHL, FRRS1, RXFP1, TGM6, BDKRB1, HERC4, MIA3, COL6A3, DNAH14, NLRP3, OR51G2, HBD, MTCL2, OR2D2, SEL1L, MYT1L, JADE1, PTEN, KCNJ5, ERMP1, DOCK7, ERO1A, CCPG1,
SI, SEPTIN9, ENPP4, NDNF, MCF2L2, PCDHA3, LBX1, UBE3D, OR51F1, SLC26A1, RNF157, CHD7, DNAH6, UBE4A, NFATC1, HERC2, UGT1A7, ABLIM2, FAT1, C1QTNF3, C4BPA, NCKAP1, OR2A12, HERC5, PTGIS,
SEC23A, FAM90A1, ADGRG4, HERC6, GALR2, ADPRH, CTNNA2, WDR25, NLRP4, ADGRL3, ACSL3, TRIM42, TAAR5, CCDC141, OR5K1, KTN1, SLX4, PALS1, FAM171B, OR2T12, FREM1, FBXO33, MAGEC1, TLN2, ADTRP,
PCLO, CBX2, KLHL9, GCC1, OR4C13, ADARB1, MYH1

Gene set: NCI-H446
disease: carcinoma; small cell lung cancer (lung primary) (Cell Line Ontology, CLO_0008088)
